regulation of female gonad development
Homo sapiens, Gene Ontology annotations

Any process that modulates the frequency, rate or extent of female gonad development.

Identifier: GO:2000194
Synonyms: regulation of ovarian development; regulation of ovary development
Parent terms: is a regulation of gonad development; is a regulation of multicellular organismal development
Regulates: regulates female gonad development
Child terms with annotated genes: negative regulation of female gonad development (3); positive regulation of female gonad development (1); regulation of progesterone secretion (2)
Aspect: biological process
Evidence codes: IEA electronic annotation

Genes annotated directly (1):
- INSR (insulin receptor): involved in, IEA

Further genes annotated to more specific terms (5):
- WT1 (WT1 transcription factor)
- GDF9 (growth differentiation factor 9)
- RETN (resistin)
- ZFPM2 (zinc finger protein, FOG family member 2)
- NR5A1 (nuclear receptor subfamily 5 group A member 1)
